Organism: Homo sapiens
Source: miEAA, miRPathDB Reactome mature

microRNAs (13):
hsa-miR-3977 hsa-miR-6505-5p hsa-miR-4272 hsa-miR-6510-5p hsa-miR-135b-5p hsa-miR-346 hsa-miR-5010-3p hsa-miR-3138 hsa-miR-8068 hsa-miR-410-3p hsa-miR-1297 hsa-miR-34c-3p hsa-miR-4465

microRNA set: Misspliced GSK3beta mutants stabilize beta-catenin
